Organism: Drosophila melanogaster
Source: Gene Ontology annotations
Aspect: biological process
Evidence codes: IBA biological aspect of ancestor; IDA direct assay; IEA electronic annotation; IMP mutant phenotype; ISS sequence or structural similarity; TAS traceable author statement

Genes annotated directly (6):
- CG15160 (uncharacterized protein): involved in, ISS; IBA
- Cpsf160 (Cleavage and polyadenylation specificity factor 160): involved in, TAS PMID:9604891; IEA
- Gld2 (GLD2 poly(A) polymerase): involved in, ISS; IBA
- Pabp2 (Pabp2): involved in, IDA PMID:10481015
- Ssu72 (Ssu72 CTD phosphatase): involved in, ISS
- wisp (wispy): involved in, IMP PMID:18430932; ISS; IBA

Genes annotated directly: involved in, IEA (7):
- cbc (crowded by cid)
- Cpsf5 (Cleavage and polyadenylation specific factor 5)
- CstF50 (Cleavage stimulation factor 50 kD subunit)
- CstF64 (Cleavage stimulation factor 64 kD subunit)
- Pcf11 (Pcf11 cleavage and polyadenylation factor subunit)
- su(f) (suppressor of forked)
- Wdr33 (WD repeat domain 33)

Genes annotated directly: involved in, IBA (4):
- Clp (Clipper)
- CG9018 (uncharacterized protein)
- CG15570 (uncharacterized protein)
- MTPAP (mitochondrial poly(A) polymerase)

Further genes annotated to more specific terms (12):
angel Cpsf100 Cpsf6 Cpsf73 Fip1 FLASH hrg Lsm10 Lsm11 Slbp snRNA:U7 Sym

GO term: mRNA 3'-end processing
Any process involved in forming the mature 3' end of an mRNA molecule.
Identifier: GO:0031124
Synonyms: mRNA 3' end processing
Parent terms: is a mRNA processing; is a RNA 3'-end processing
Child terms with annotated genes: mRNA 3'-end processing by stem-loop binding and cleavage (9); mitochondrial mRNA 3'-end processing (2); mRNA alternative polyadenylation (1); co-transcriptional mRNA 3'-end processing, cleavage and polyadenylation pathway (7)
